Organism: Aspergillus nidulans FGSC A4
Source: Gene Ontology annotations
Aspect: molecular function
Evidence codes: IEA electronic annotation

Genes annotated directly (3):
- ANIA_00967: enables, IEA
- ANIA_00968 (uncharacterized protein): enables, IEA
- rny1: enables, IEA

GO term: ribonuclease T2 activity
Catalysis of the reaction: a ribonucleotidyl-ribonucleotide-RNA + H2O = a 3'-end 3'-phospho-ribonucleotide-RNA + a 5'-end dephospho-ribonucleoside-RNA + H+. This reaction is a two-stage endonucleolytic cleavage to nucleoside 3'-phosphates and 3'-phosphooligonucleotides with 2',3'-cyclic phosphate intermediates.
Identifier: GO:0033897
Synonyms: acid ribonuclease activity; acid RNase activity; base-non-specific ribonuclease activity; Escherichia coli ribonuclease I' ribonuclease PP2 activity; non-base specific ribonuclease activity; nonbase-specific RNase activity
Parent terms: is a RNA endonuclease activity; is a phosphorus-oxygen lyase activity
